# yafF iModulon

Organism: Escherichia coli K-12 MG1655
Source: iModulonDB, dataset precise1k
Method: independent component analysis of an RNA expression compendium
Expression variance explained: 0.03%

Member genes:
- yafF (b4503): putative uncharacterized protein YafF [Replication, recombination and repair]

Function: Unknown
Category: Uncharacterized
